Organism: Rattus norvegicus
Source: Rat Genome Database disease ontology annotations
Evidence codes: ISO sequence orthology

Genes annotated directly (1):
- Coa6 (cytochrome c oxidase assembly factor 6): ISO from OMIM; ISO from ClinVar PMID:24549041

Disease: mitochondrial complex IV deficiency nuclear type 13
A COX deficiency, infantile mitochondrial myopathy that has material basis in homozygous or compound heterozygous mutation in the COA6 gene on chromosome 1q42.
Identifier: DOID:0080360
Synonyms: CEMCOX4; COA6-RELATED CONDITION; fatal infantile cardioencephalomyopathy due to cytochrome c oxidase (COX) deficiency-4; fatal infantile cardioencephalomyopathy due to cytochrome c oxidase deficiency 4; MC4DN13
Parent terms: is a COX deficiency, infantile mitochondrial myopathy; is a autosomal recessive disease
